NDUFB5 (Homo sapiens): relations recorded in MSigDB transcription factor motif sets

NDUFB5 has its expression controlled by ESRRA; FOXJ2; SF1.